Organism: Homo sapiens
Source: miEAA, GO Annotations indirect mature

microRNAs (441):
hsa-miR-98-5p hsa-miR-510-5p hsa-miR-30d-5p hsa-miR-7704 hsa-miR-3149 hsa-miR-212-3p hsa-miR-3609 hsa-miR-539-5p hsa-miR-30c-5p hsa-miR-6872-3p hsa-miR-4446-5p hsa-miR-19a-3p hsa-miR-5690 hsa-miR-4780 hsa-miR-6866-5p hsa-miR-3942-3p hsa-miR-8089 hsa-miR-4257 hsa-miR-181b-5p hsa-miR-299-5p hsa-miR-211-5p hsa-miR-6831-5p hsa-miR-152-3p hsa-miR-30b-5p hsa-miR-1295b-5p
hsa-miR-548f-5p hsa-miR-6716-5p hsa-miR-4802-5p hsa-miR-216a-3p hsa-miR-7977 hsa-miR-4539 hsa-miR-6760-3p hsa-miR-6780b-3p hsa-miR-127-5p hsa-miR-4668-3p hsa-miR-4262 hsa-miR-215-5p hsa-miR-6811-5p hsa-miR-4302 hsa-miR-92a-2-5p hsa-miR-29b-2-5p hsa-miR-93-5p hsa-miR-4681 hsa-miR-1249-5p hsa-miR-4537 hsa-miR-3123 hsa-miR-6895-3p hsa-miR-6083 hsa-miR-1305 hsa-miR-1343-5p
hsa-miR-5011-5p hsa-let-7f-1-3p hsa-miR-4441 hsa-miR-132-3p hsa-miR-19b-3p hsa-miR-7160-5p hsa-miR-6857-5p hsa-miR-7-2-3p hsa-miR-4516 hsa-miR-4803 hsa-miR-518a-5p hsa-miR-3155a hsa-miR-759 hsa-let-7f-2-3p hsa-miR-380-3p hsa-miR-6763-5p hsa-miR-8053 hsa-miR-187-5p hsa-miR-1468-3p hsa-miR-5703 hsa-miR-548z hsa-miR-548b-3p hsa-miR-4528 hsa-miR-26b-3p hsa-miR-1185-1-3p
hsa-miR-4649-3p hsa-miR-6808-5p hsa-miR-30a-3p hsa-miR-548x-5p hsa-miR-1229-5p hsa-miR-4700-5p hsa-miR-92a-3p hsa-miR-1284 hsa-miR-6825-5p hsa-miR-30e-3p hsa-miR-4455 hsa-miR-1252-3p hsa-miR-6867-5p hsa-miR-335-5p hsa-miR-512-5p hsa-let-7e-5p hsa-miR-3132 hsa-miR-3605-5p hsa-miR-1827 hsa-miR-567 hsa-miR-4438 hsa-miR-665 hsa-miR-3187-3p hsa-miR-648 hsa-miR-223-5p
hsa-miR-4428 hsa-miR-3610 hsa-miR-4270 hsa-miR-6733-3p hsa-miR-3617-3p hsa-miR-6894-5p hsa-miR-7151-3p hsa-miR-6852-3p hsa-miR-548q hsa-miR-301a-3p hsa-miR-5091 hsa-miR-6749-3p hsa-miR-3529-3p hsa-miR-4478 hsa-miR-3133 hsa-let-7i-5p hsa-miR-1268a hsa-miR-7108-3p hsa-miR-548d-3p hsa-miR-4708-3p hsa-miR-744-5p hsa-miR-6761-5p hsa-miR-411-3p hsa-miR-300 hsa-miR-4717-5p
hsa-miR-323b-5p hsa-miR-1266-3p hsa-miR-1229-3p hsa-miR-874-5p hsa-miR-4709-3p hsa-miR-2276-3p hsa-miR-4756-5p hsa-miR-148b-3p hsa-miR-6849-3p hsa-miR-484 hsa-miR-4739 hsa-miR-4782-3p hsa-miR-181d-5p hsa-miR-320c hsa-miR-1228-3p hsa-miR-6889-5p hsa-miR-6756-5p hsa-miR-2277-3p hsa-miR-5000-5p hsa-miR-4662a-5p hsa-miR-4666a-3p hsa-miR-501-5p hsa-miR-3074-5p hsa-miR-6770-5p hsa-miR-3121-5p
hsa-miR-7113-5p hsa-miR-6741-3p hsa-miR-548c-3p hsa-miR-3190-5p hsa-miR-377-5p hsa-miR-301b-3p hsa-miR-92b-3p hsa-miR-155-5p hsa-miR-6856-5p hsa-miR-181a-5p hsa-miR-26b-5p hsa-miR-4656 hsa-miR-524-5p hsa-miR-3116 hsa-let-7g-5p hsa-miR-6777-5p hsa-miR-661 hsa-miR-4276 hsa-miR-1-3p hsa-miR-4638-5p hsa-miR-302f hsa-miR-448 hsa-miR-98-3p hsa-miR-4685-3p hsa-miR-891a-3p
hsa-miR-1303 hsa-miR-199a-5p hsa-miR-1182 hsa-miR-548aj-5p hsa-miR-7845-5p hsa-miR-676-3p hsa-miR-2392 hsa-miR-4495 hsa-miR-6515-5p hsa-miR-6511a-5p hsa-miR-3664-3p hsa-miR-6890-3p hsa-miR-190a-3p hsa-miR-4655-5p hsa-miR-297 hsa-miR-766-5p hsa-miR-335-3p hsa-miR-3919 hsa-miR-506-5p hsa-miR-3976 hsa-miR-1249-3p hsa-miR-485-5p hsa-miR-374a-3p hsa-miR-802 hsa-miR-205-3p
hsa-miR-6766-3p hsa-miR-4699-5p hsa-miR-508-5p hsa-miR-6776-5p hsa-miR-6501-5p hsa-miR-140-5p hsa-miR-5680 hsa-miR-204-5p hsa-miR-3119 hsa-miR-1910-3p hsa-miR-4768-3p hsa-miR-520g-3p hsa-miR-765 hsa-miR-939-5p hsa-miR-605-5p hsa-miR-4327 hsa-miR-9-5p hsa-miR-4442 hsa-miR-3163 hsa-miR-455-3p hsa-miR-641 hsa-miR-361-5p hsa-miR-519a-3p hsa-miR-4295 hsa-miR-4307
hsa-miR-527 hsa-miR-3140-3p hsa-miR-1185-2-3p hsa-miR-7107-5p hsa-miR-3126-5p hsa-miR-4709-5p hsa-miR-4433a-3p hsa-miR-6875-5p hsa-miR-3154 hsa-miR-519c-3p hsa-miR-7-1-3p hsa-miR-20b-5p hsa-miR-182-5p hsa-miR-6086 hsa-miR-3666 hsa-miR-27a-3p hsa-miR-30d-3p hsa-miR-6729-3p hsa-miR-3929 hsa-miR-520d-5p hsa-miR-520h hsa-miR-8084 hsa-miR-379-3p hsa-miR-410-5p hsa-miR-6764-5p
hsa-miR-6873-5p hsa-miR-1205 hsa-miR-4284 hsa-miR-744-3p hsa-miR-1321 hsa-miR-519b-3p hsa-miR-6516-5p hsa-miR-7851-3p hsa-miR-31-3p hsa-miR-6807-5p hsa-miR-214-5p hsa-miR-593-3p hsa-miR-106a-5p hsa-miR-202-3p hsa-miR-381-3p hsa-miR-7106-5p hsa-miR-1268b hsa-miR-6758-5p hsa-miR-302c-3p hsa-miR-203b-3p hsa-miR-3909 hsa-miR-5739 hsa-miR-509-5p hsa-miR-509-3-5p hsa-miR-675-3p
hsa-miR-193a-5p hsa-miR-6766-5p hsa-miR-181c-5p hsa-let-7b-5p hsa-miR-128-3p hsa-miR-4517 hsa-miR-148a-3p hsa-miR-1307-3p hsa-miR-6746-5p hsa-miR-3176 hsa-miR-657 hsa-miR-6512-3p hsa-miR-4500 hsa-miR-3913-3p hsa-miR-548g-5p hsa-miR-5088-3p hsa-miR-2355-3p hsa-miR-545-3p hsa-miR-4446-3p hsa-miR-487b-3p hsa-miR-4721 hsa-miR-197-5p hsa-miR-1304-3p hsa-miR-6864-5p hsa-miR-449b-3p
hsa-miR-1915-3p hsa-miR-6797-5p hsa-miR-4434 hsa-miR-454-3p hsa-miR-377-3p hsa-miR-4786-5p hsa-miR-494-5p hsa-miR-4423-5p hsa-miR-4286 hsa-miR-4458 hsa-miR-511-3p hsa-miR-130b-3p hsa-miR-198 hsa-miR-1253 hsa-miR-6818-3p hsa-miR-149-5p hsa-miR-4691-3p hsa-miR-4722-5p hsa-miR-6811-3p hsa-miR-30a-5p hsa-miR-6893-5p hsa-miR-4502 hsa-miR-20a-5p hsa-miR-940 hsa-miR-7703
hsa-miR-491-5p hsa-miR-4464 hsa-miR-877-5p hsa-miR-4529-5p hsa-miR-6765-3p hsa-miR-6771-5p hsa-miR-3150a-3p hsa-miR-3681-3p hsa-miR-4418 hsa-miR-6782-5p hsa-miR-3175 hsa-miR-659-3p hsa-miR-3155b hsa-miR-4650-3p hsa-miR-766-3p hsa-miR-410-3p hsa-miR-5003-5p hsa-miR-4282 hsa-miR-4252 hsa-miR-3612 hsa-miR-96-5p hsa-miR-4635 hsa-miR-4755-5p hsa-miR-130a-3p hsa-miR-6720-5p
hsa-miR-6754-5p hsa-miR-192-5p hsa-miR-4450 hsa-miR-548ac hsa-miR-6734-3p hsa-miR-106b-5p hsa-let-7c-5p hsa-miR-125a-3p hsa-miR-34a-5p hsa-miR-3121-3p hsa-miR-8485 hsa-miR-6845-3p hsa-miR-6499-3p hsa-miR-7156-3p hsa-miR-132-5p hsa-miR-3617-5p hsa-miR-367-5p hsa-miR-615-3p hsa-miR-483-5p hsa-miR-6852-5p hsa-miR-2467-3p hsa-miR-4287 hsa-miR-4704-3p hsa-miR-5688 hsa-miR-3922-3p
hsa-miR-5094 hsa-miR-3174 hsa-miR-185-5p hsa-miR-7-5p hsa-miR-1912-3p hsa-miR-450b-5p hsa-miR-223-3p hsa-let-7a-5p hsa-miR-4251 hsa-miR-1248 hsa-miR-1208 hsa-miR-519d-3p hsa-miR-548h-3p hsa-miR-6741-5p hsa-miR-219a-5p hsa-miR-4795-5p hsa-miR-4999-3p hsa-miR-500b-3p hsa-miR-4301 hsa-miR-6882-5p hsa-miR-650 hsa-miR-211-3p hsa-miR-548aw hsa-miR-8064 hsa-miR-495-3p
hsa-miR-3927-3p hsa-miR-27b-3p hsa-miR-4637 hsa-miR-4667-5p hsa-miR-3065-5p hsa-miR-4695-5p hsa-miR-548bb-3p hsa-miR-6514-3p hsa-miR-106a-3p hsa-miR-124-3p hsa-miR-6884-5p hsa-miR-1283 hsa-let-7b-3p hsa-miR-324-5p hsa-let-7d-5p hsa-miR-526b-3p hsa-miR-877-3p hsa-miR-1184 hsa-miR-219b-3p hsa-miR-5589-3p hsa-miR-3665 hsa-miR-30e-5p hsa-miR-1277-5p hsa-miR-5006-3p hsa-miR-520f-3p
hsa-miR-5692a hsa-miR-1972 hsa-miR-455-5p hsa-miR-4793-3p hsa-miR-6742-3p hsa-miR-3613-3p hsa-miR-623 hsa-miR-5586-3p hsa-miR-6832-3p hsa-miR-6511b-5p hsa-miR-7152-5p hsa-miR-17-5p hsa-let-7f-5p hsa-miR-6516-3p hsa-let-7a-3p hsa-miR-1247-3p

microRNA set: low-density lipoprotein particle binding (GO:0030169)
